Relations of Homo sapiens RPTOR in curated interaction databases, through Pathway Commons

RPTOR interacts with AKT1 (BioGRID) [PMID 21339740]; AKT1S1 (IntAct/BioGRID) [PMID 17277771, 17386266, 18030348, 18570873, 19446321, 20169205 and 5 more]; AMBRA1 (IntAct/DIP/BioGRID) [PMID 23524951]; ANXA5 (BioGRID) [PMID 25940091]; ATG13 (BioGRID) [PMID 21795849, 28059666]; ATG7 (BioGRID) [PMID 33961781]; BAG2 (BioGRID) [PMID 33961781]; BAG3 (IntAct/BioGRID) [PMID 26186194, 28514442, 33961781]; BIRC3 (BioGRID) [PMID 30948266]; BRAF (IntAct/BioGRID) [PMID 28514442, 31980649]; BRAT1 (BioGRID) [PMID 25657994]; BRCA1 (BioGRID) [PMID 26831064]; BRD1 (BioGRID) [PMID 31753913]; C11orf87 (BioGRID) [PMID 33961781]; C2CD5 (BioGRID) [PMID 25940091]; C9orf78 (BioGRID) [PMID 35241646]; CA2 (BioGRID) [PMID 25940091]; CACYBP (BioGRID) [PMID 25940091]; CAD (BioGRID) [PMID 25940091]; CAP1 (BioGRID) [PMID 25940091]; CBY1 (IntAct/BioGRID) [PMID 27173435]; CCAT1 (BioGRID) [PMID 34431227]; CCDC6 (IntAct/BioGRID) [PMID 28514442]; CCNB1 (BioGRID) [PMID 20169205]; CCNF (BioGRID) [PMID 36114006].
RPTOR interacts with CCT2 (BioGRID) [PMID 25940091, 33961781]; CCT3 (BioGRID) [PMID 25940091]; CCT4 (BioGRID) [PMID 25940091]; CCT5 (BioGRID) [PMID 25940091]; CCT6A (BioGRID) [PMID 25940091]; CCT7 (IntAct/BioGRID) [PMID 25940091, 28514442, 33961781]; CCT8 (BioGRID) [PMID 25940091]; CD79B (IntAct/BioGRID) [PMID 28514442, 33961781]; CDK20 (BioGRID) [PMID 33961781]; CDK5 (BioGRID) [PMID 25940091]; CGN (IntAct/BioGRID) [PMID 27173435]; CHUK (BioGRID) [PMID 18519641]; CILK1 (BioGRID) [PMID 22356909]; CLEC16A (BioGRID) [PMID 36538041]; CNOT1 (BioGRID) [PMID 25940091]; CPEB4 (BioGRID) [PMID 29395067]; CT55 (IntAct/BioGRID) [PMID 28514442]; CUL4A (BioGRID) [PMID 23297343]; CUL4B (BioGRID) [PMID 23297343, 31825840]; DCLK1 (IntAct/BioGRID) [PMID 27173435]; DCP1A (BioGRID) [PMID 25940091]; DDB1 (BioGRID) [PMID 23297343, 31825840, 34031390]; DDX39B (BioGRID) [PMID 25940091]; DENND1A (IntAct/BioGRID) [PMID 27173435]; DENND4C (IntAct/BioGRID) [PMID 27173435].
RPTOR interacts with DEPTOR (IntAct/BioGRID) [PMID 19446321, 20169205]; DHRS2 (HPRD) [PMID 12150926]; DKKL1 (IntAct/BioGRID) [PMID 28514442, 33961781]; DNAJA3 (BioGRID) [PMID 25940091]; DNAJB1 (BioGRID) [PMID 25940091]; DUXAP9 (BioGRID) [PMID 30515972]; EDEM1 (BioGRID) [PMID 32423001]; EEF1B2 (BioGRID) [PMID 25940091]; EGFR (BioGRID) [PMID 31959764]; EGLN3 (BioGRID) [PMID 26972000]; EIF3A (IntAct) [PMID 23953116]; EIF3B (BioGRID/HPRD) [PMID 16286006, 21045808]; EIF3C (BioGRID) [PMID 16286006]; EIF4A1 (BioGRID) [PMID 25940091]; EIF4E (BioGRID) [PMID 16798736]; EIF4E2 (IntAct/BioGRID) [PMID 27173435]; EIF4EBP1 (IntAct/BioGRID/HPRD) [PMID 12150926, 12604610, 12665511, 12747827, 12912989, 15767663 and 13 more]; EIF4EBP2 (BioGRID) [PMID 20347422, 31825840]; EIF4G1 (BioGRID) [PMID 25940091]; ENO1 (BioGRID) [PMID 25940091]; EP300 (BioGRID) [PMID 29033323]; ESR1 (BioGRID) [PMID 26522726]; ESYT1 (BioGRID) [PMID 25940091]; ETV7 (IntAct) [PMID 24036451]; EVPL (BioGRID) [PMID 25940091].
RPTOR interacts with F12 (BioGRID) [PMID 33961781]; FAF2 (IntAct/BioGRID) [PMID 26186194, 26389662, 28514442, 33961781]; FBXO9 (IntAct/DIP) [PMID 23263282]; FIBP (BioGRID) [PMID 25940091]; FKBP1A (BioGRID) [PMID 15268862, 15467718]; FKBP8 (BioGRID) [PMID 17991864]; G3BP1 (IntAct) [PMID 23953116]; GDI2P1 (BioGRID) [PMID 16354680]; GIGYF1 (IntAct/BioGRID) [PMID 27173435]; GNB1 (BioGRID) [PMID 24462769]; GNG2 (BioGRID) [PMID 24462769]; GPI (BioGRID) [PMID 25940091]; GPRASP1 (BioGRID) [PMID 25940091]; GRB7 (BioGRID) [PMID 34718347]; GSTP1 (BioGRID) [PMID 25940091]; GTF3C1 (BioGRID) [PMID 20543138]; GTF3C2 (IntAct/DIP) [PMID 20543138]; GTF3C5 (BioGRID) [PMID 33852892]; HAS1 (BioGRID) [PMID 25940091]; HDAC2 (BioGRID) [PMID 35271311]; HELZ (BioGRID) [PMID 25940091]; HEXIM1 (BioGRID) [PMID 29845934]; HIF1A (BioGRID) [PMID 17502379]; HNRNPL (BioGRID) [PMID 28611215]; HPS6 (BioGRID) [PMID 25940091].
RPTOR interacts with HSCB (IntAct/BioGRID) [PMID 28380382]; HSF1 (DIP) [PMID 27043084]; HSP90AA1 (BioGRID) [PMID 25940091]; HSP90AB1 (BioGRID) [PMID 25940091]; HSPA13 (BioGRID) [PMID 25940091]; HSPA2 (BioGRID) [PMID 25940091]; HSPA4 (BioGRID) [PMID 16962653]; HSPB8 (BioGRID) [PMID 33961781]; HTR6 (BioGRID) [PMID 23027611]; IGLL5 (BioGRID) [PMID 25940091]; IKBKB (BioGRID) [PMID 18519641, 23872070]; IKBKG (BioGRID) [PMID 18519641]; IL13RA2 (IntAct/BioGRID) [PMID 28514442]; IMMP2L (IntAct/BioGRID) [PMID 31617661]; INPP5E (IntAct/BioGRID) [PMID 27173435]; INTU (IntAct/BioGRID) [PMID 28514442]; IQCF1 (IntAct/BioGRID) [PMID 28514442]; IQGAP1 (BioGRID) [PMID 22328503]; IRS1 (BioGRID/HPRD) [PMID 16354680, 19561084, 30240640]; IRS2 (BioGRID) [PMID 19561084]; ITGAD (BioGRID) [PMID 33961781]; KCTD3 (IntAct/BioGRID) [PMID 27173435]; KIAA1549 (BioGRID) [PMID 28514442, 31980649]; KIF13B (IntAct/BioGRID) [PMID 27173435]; KLK15 (BioGRID) [PMID 33961781].
RPTOR interacts with KPNA2 (BioGRID) [PMID 25940091]; KPNB1 (BioGRID) [PMID 25940091]; KSR1 (IntAct/BioGRID) [PMID 27173435]; LAMP1 (BioGRID) [PMID 28199306]; LAMP2 (IntAct/BioGRID) [PMID 23953116, 34079125]; LAMTOR1 (IntAct/DIP/BioGRID) [PMID 22980980, 25561175, 25567906, 34079125]; LAMTOR2 (IntAct/DIP/BioGRID) [PMID 20381137, 22980980, 25567906]; LAMTOR3 (IntAct/BioGRID) [PMID 25561175, 33961781]; LAMTOR4 (IntAct/BioGRID) [PMID 22980980, 25561175, 33961781]; LAMTOR5 (IntAct/BioGRID) [PMID 22980980, 25561175, 33961781]; LANCL2 (BioGRID) [PMID 25273559]; LARP1 (BioGRID) [PMID 25940091, 35831314]; LARS1 (IntAct/BioGRID) [PMID 22424946]; LDHA (BioGRID) [PMID 25940091]; LDHB (BioGRID) [PMID 25940091]; LIMA1 (IntAct/BioGRID) [PMID 27173435]; LINC00839 (BioGRID) [PMID 30631154]; LMBR1L (BioGRID) [PMID 31073040]; LNPK (BioGRID) [PMID 32433973]; LOXL4 (BioGRID) [PMID 33961781]; LPIN3 (IntAct/BioGRID) [PMID 27173435]; LRFN1 (IntAct/BioGRID) [PMID 27173435]; LRRC25 (BioGRID) [PMID 33961781]; LRRC59 (BioGRID) [PMID 25940091]; LRRK2 (IntAct) [PMID 31046837].
RPTOR interacts with MAGED1 (BioGRID) [PMID 25940091]; MAGI1 (IntAct/BioGRID) [PMID 27173435]; MAPK1 (BioGRID) [PMID 21071439, 21325048]; MAPK3 (BioGRID) [PMID 21071439]; MAPK8 (IntAct/DIP/BioGRID) [PMID 22493283, 27043084]; MAPKAP1 (IntAct) [PMID 21045808]; MARK4 (BioGRID) [PMID 23184942]; MAST3 (IntAct/BioGRID) [PMID 27173435]; MITF (BioGRID) [PMID 36608670]; MKNK2 (IntAct/BioGRID) [PMID 32707033]; MLST8 (IntAct/DIP/BioGRID/HPRD) [PMID 12408816, 12718876, 16798736, 17565979, 18030348, 19299511 and 8 more]; MOV10 (BioGRID) [PMID 22658674]; MRPS27 (BioGRID) [PMID 25940091]; MTMR3 (IntAct/BioGRID) [PMID 26787466]; MTOR (BIND/IntAct/DIP/BioGRID/HPRD) [PMID 12150925, 12150926, 12408816, 12604610, 12665511, 12718876 and 80 more]; MUC19 (BioGRID) [PMID 25940091]; MYC (BioGRID) [PMID 29467282]; MYH9 (BioGRID) [PMID 25940091]; NACA (BioGRID) [PMID 25940091]; NAP1L1 (BioGRID) [PMID 25940091]; NFATC1 (BioGRID) [PMID 27637333]; NFATC2 (BioGRID) [PMID 27637333]; NHLRC2 (BioGRID) [PMID 30397336]; NOP56 (BioGRID) [PMID 25940091]; NPRL2 (BioGRID) [PMID 26582740].
RPTOR interacts with NRBF2 (BioGRID) [PMID 28059666]; NT5E (IntAct/BioGRID) [PMID 26186194, 28514442]; NTRK1 (BioGRID) [PMID 25921289]; NTRK3 (IntAct/BioGRID) [PMID 28514442]; NUDCD1 (IntAct) [PMID 29021621]; NUMB (BioGRID) [PMID 35017646]; NXF1 (BioGRID) [PMID 22658674]; OPALIN (BioGRID) [PMID 33961781]; OR2C1 (BioGRID) [PMID 25940091]; PA2G4 (BioGRID) [PMID 25940091]; PABPC1 (BioGRID) [PMID 25940091]; PABPC4 (BioGRID) [PMID 25940091]; PAICS (BioGRID) [PMID 25940091]; PCBP2 (BioGRID) [PMID 25940091]; PDCD1 (IntAct/BioGRID) [PMID 28514442]; PDIA3 (BioGRID) [PMID 21321085]; PDK1 (BioGRID) [PMID 12150926, 24516643]; PGM1 (BioGRID) [PMID 25940091]; PHGDH (BioGRID) [PMID 25940091]; PIH1D1 (IntAct/BioGRID) [PMID 24036451]; PKM (BioGRID) [PMID 25940091]; PLD2 (BioGRID/HPRD) [PMID 16837165]; PLEKHA4 (BioGRID) [PMID 31091453]; PLEKHM1 (IntAct/BioGRID) [PMID 33452816]; PLK1 (BioGRID) [PMID 34718347].
RPTOR interacts with PMEL (IntAct/BioGRID) [PMID 28514442]; POLR3H (BioGRID) [PMID 33961781]; PPA1 (BioGRID) [PMID 25940091]; PPDPF (BioGRID) [PMID 34031390]; PPM1H (IntAct/BioGRID) [PMID 27173435]; PPP1CB (BioGRID) [PMID 25940091]; PREX1 (IntAct/BioGRID) [PMID 17565979, 21339740]; PRKAA1 (BioGRID) [PMID 18439900]; PRKAA2 (BioGRID) [PMID 18439900]; PRKN (BioGRID) [PMID 25007995, 35256949]; PSMA1 (BioGRID) [PMID 25940091]; PSMB3 (BioGRID) [PMID 25940091]; PSMC4 (BioGRID) [PMID 25940091]; PSMD2 (BioGRID) [PMID 25940091]; PSMD8 (BioGRID) [PMID 25940091]; PTBP1 (BioGRID) [PMID 25940091]; PTEN (BioGRID) [PMID 30631154]; PTGES3 (BioGRID) [PMID 25940091]; PUM1 (BioGRID) [PMID 25940091]; PUM2 (BioGRID) [PMID 25940091]; RAB1A (IntAct/BioGRID) [PMID 25446900]; RAB7A (BioGRID) [PMID 34432599]; RAB9A (BioGRID) [PMID 34079125]; RAN (BioGRID) [PMID 25940091]; RAP1B (BioGRID) [PMID 24337580].
RPTOR interacts with RARS1 (BioGRID) [PMID 25940091]; RB1CC1 (BioGRID) [PMID 25940091]; RBBP4 (BioGRID) [PMID 25940091]; RFWD3 (BioGRID) [PMID 25940091]; RGMA (BioGRID) [PMID 25940091]; RHEB (BIND/IntAct/BioGRID/HPRD) [PMID 15854902, 16631613, 24337580, 25446900, 33157014]; RHOQ (BioGRID) [PMID 31871319]; RICTOR (IntAct/DIP/BioGRID) [PMID 19145465, 19446321, 21045808, 23263282, 33378666]; RNF4 (BioGRID) [PMID 29180619]; RPL31 (BioGRID) [PMID 25940091]; RPL4 (BioGRID) [PMID 25940091]; RPL7A (BioGRID) [PMID 25940091]; RPS17 (BioGRID) [PMID 25940091]; RPS4X (BioGRID) [PMID 25940091]; RPS6 (IntAct/BioGRID) [PMID 21045808]; RPS6KA1 (BioGRID) [PMID 18722121]; RPS6KB1 (IntAct/BioGRID) [PMID 12150926, 12604610, 15809305, 16837165, 19402821, 21071439 and 6 more]; RRAGA (IntAct/BioGRID) [PMID 18497260, 21816923, 23184942, 24337580, 25561175, 26186194 and 7 more]; RRAGB (DIP/BioGRID) [PMID 18497260, 21981924, 24337580, 25567906, 33961781]; RRAGC (IntAct/DIP/BioGRID) [PMID 18497260, 21816923, 21981924, 24337580, 25446900, 25561175 and 3 more]; RRAGD (IntAct/BioGRID) [PMID 18497260, 22424946, 24337580, 26582740]; RTKN (IntAct/BioGRID) [PMID 27173435]; RUVBL1 (BioGRID) [PMID 25940091]; SCAP (BioGRID) [PMID 26344197]; SFTPA2 (BioGRID) [PMID 33961781].
RPTOR interacts with SGK1 (BioGRID) [PMID 18570873]; SH3PXD2A (IntAct/BioGRID) [PMID 27173435]; SHOC2 (BioGRID) [PMID 30865892]; SIPA1L1 (IntAct/BioGRID) [PMID 27173435]; SIRT1 (IntAct/BioGRID) [PMID 21471201]; SLC38A7 (BioGRID) [PMID 35561222]; SLC38A9 (DIP) [PMID 25567906]; SNRNP200 (BioGRID) [PMID 25940091]; SNX21 (BioGRID) [PMID 33961781]; SNX9 (BioGRID) [PMID 25940091]; SPAG5 (IntAct) [PMID 23953116]; SQSTM1 (BioGRID) [PMID 21981924, 26279575]; SRGAP2 (IntAct/BioGRID) [PMID 27173435]; SRSF1 (BioGRID) [PMID 25940091]; STPG3 (BioGRID) [PMID 33961781]; TACSTD2 (BioGRID) [PMID 33961781]; TBK1 (BioGRID) [PMID 28716898]; TCF25 (BioGRID) [PMID 25940091]; TCP1 (BioGRID) [PMID 25940091]; TELO2 (IntAct/DIP/BioGRID) [PMID 23263282, 24036451]; TESK2 (IntAct/BioGRID) [PMID 27173435]; TIRAP (IntAct/BioGRID) [PMID 21903422]; TKT (BioGRID) [PMID 25940091]; TMEM268 (BioGRID) [PMID 18570873]; TNFSF8 (BioGRID) [PMID 33961781].
RPTOR interacts with TOP3B (BioGRID) [PMID 35748872]; TPI1 (BioGRID) [PMID 25940091]; TPM3 (BioGRID) [PMID 25940091]; TPP1 (IntAct/BioGRID) [PMID 28514442, 33961781]; TRAF6 (BioGRID) [PMID 23911927]; TRIB2 (IntAct/BioGRID) [PMID 28514442]; TRIM25 (BioGRID) [PMID 29117863]; TRIM66 (BioGRID) [PMID 31753913]; TRIM67 (BioGRID) [PMID 36215168]; TTI1 (IntAct/DIP) [PMID 23263282]; TUBA1A (BioGRID) [PMID 25940091]; TUBA1B (BioGRID) [PMID 25940091]; TUBB (BioGRID) [PMID 25940091]; TUBB4B (BioGRID) [PMID 25940091]; TUBB8 (BioGRID) [PMID 25940091]; TUFM (BioGRID) [PMID 25940091]; TXNDC15 (IntAct/BioGRID) [PMID 26186194, 28514442]; UBAP2L (BioGRID) [PMID 34171383]; UBE2M (BioGRID) [PMID 35973513]; UBE4B (BioGRID) [PMID 25940091]; UBR5 (BioGRID) [PMID 32867711]; UCHL1 (BioGRID) [PMID 23297343]; ULK1 (IntAct/DIP/BioGRID) [PMID 21460630, 21460634, 21795849, 25686248]; ULK2 (BioGRID) [PMID 21795849]; UNK (BioGRID) [PMID 25940091].
RPTOR interacts with UPK2 (BioGRID) [PMID 33961781]; USP9X (BioGRID) [PMID 22544753]; UVRAG (BioGRID) [PMID 25533187]; VHL (BioGRID) [PMID 34290272]; VIM (BioGRID) [PMID 25940091]; VIRMA (BioGRID) [PMID 29507755]; VSIG4 (BioGRID) [PMID 33961781]; VWA8 (BioGRID) [PMID 32877691]; WIPI2 (BioGRID) [PMID 30340022]; XPO1 (BioGRID) [PMID 26673895]; XRCC6 (BioGRID) [PMID 25940091]; YWHAE (BioGRID) [PMID 35271311]; YWHAG (IntAct/BioGRID) [PMID 36931259]; YWHAH (IntAct/BioGRID) [PMID 36931259]; YWHAQ (BioGRID) [PMID 18439900]; YWHAZ (BioGRID) [PMID 25940091, 35271311]; ZBTB21 (IntAct/BioGRID) [PMID 27173435]; ZIM3 (BioGRID) [PMID 25940091]; ZNF512B (BioGRID) [PMID 25940091]; ZNF638 (IntAct/BioGRID) [PMID 27173435]; ZNRF2 (BioGRID) [PMID 27244671].
RPTOR is in a complex with MLST8 (IntAct/CORUM) [PMID 12718876, 14681455, 15268862, 15467718, 15718470, 17041623 and 12 more]; MTOR (IntAct/CORUM) [PMID 12150925, 12150926, 12718876, 14681455, 15268862, 15467718 and 14 more].